adult feeding behavior
Homo sapiens, Harmonizome dataset GO Biological Process Annotations 2023

Feeding behavior in a fully developed and mature organism. (Gene Ontology, GO_0008343)

Link: http://amigo.geneontology.org/amigo/term/GO_0008343
Set type: biological process
Association: gene-biological process associations from curated gene annotations
Measurement: association by literature curation

Genes (7):
AGRP, BRS3, CARTPT, GHRL, GHSR, LEP, NPY
